Set: positive regulation of axon extension
Species: Homo sapiens
Database: Harmonizome dataset GO Biological Process Annotations 2023
Description: Any process that activates or increases the frequency, rate or extent of axon extension. (Gene Ontology, GO_0045773)
Link: http://amigo.geneontology.org/amigo/term/GO_0045773
Set type: biological process
Association: gene-biological process associations from curated gene annotations
Measurement: association by literature curation

Genes (20):
CDKL5 DSCAM GOLGA4 ISLR2 L1CAM LIMK1 MACF1 MAP3K13 MAPT MEGF8 NELL1 NTN1 POU4F2 RUFY3 SEMA5A SEMA7A SHTN1 TWF2 VEGFA ZFYVE27
